Organism: Mus musculus
Source: miEAA, miRTarBase mature

microRNAs (1):
- mmu-miR-3103-3p

microRNA set: Pcsk2
